Gene set: lung cancer
Species: Homo sapiens
Database: Enrichr library OMIM Disease
Set type: genes associated with a disease
Resource: http://www.omim.org/downloads

Genes (21):
DLEC1, LNCR4, PPP2R1B, TSG11, CYP2A6, MAP3K8, IRF1, ERCC6, RASSF1, CASP8, SLC67A1, PIK3CA, KRAS, INTS6, CHRNA5, BRAF, LNCR3, EGFR, LNCR1, MPO, CHRNA3
